maintenance of blood-brain barrier
Homo sapiens, Gene Ontology annotations

Maintaining the structure and function of the blood-brain barrier, thus ensuring specific regulated transport of substances (e.g. macromolecules, small molecules, ions) into the brain, and out of the brain into the blood circulation.

Identifier: GO:0035633
Synonyms: maintenance of BBB; maintenance of blood/brain barrier
Parent terms: is a tissue homeostasis
Child terms with annotated genes: regulation of blood-brain barrier permeability (8)
Aspect: biological process
Evidence codes: IMP mutant phenotype; ISS sequence or structural similarity; NAS non-traceable author statement; TAS traceable author statement

Genes annotated directly (29):
- CLDN3 (claudin 3): involved in, NAS PMID:30280653
- JAM3 (junctional adhesion molecule 3): involved in, NAS PMID:30280653
- LSR (lipolysis stimulated lipoprotein receptor): acts upstream of or within, NAS PMID:30280653
- ACTG1 (actin gamma 1): acts upstream of or within, NAS PMID:30280653
- ESAM (endothelial cell adhesion molecule): involved in, NAS PMID:30280653
- ACTB (actin beta): acts upstream of or within, NAS PMID:30280653
- GJB6 (gap junction protein beta 6): involved in, NAS PMID:30280653
- LAMC1 (laminin subunit gamma 1): acts upstream of or within, NAS PMID:30280653
- VCL (vinculin): involved in, NAS PMID:30280653
- SLC12A2 (solute carrier family 12 member 2): acts upstream of, TAS PMID:27782176 | acts upstream of or within, ISS (part of response to wounding; occurs in primary motor cortex)
- GJA1 (gap junction protein alpha 1): involved in, NAS PMID:30280653
- CLDN12 (claudin 12): involved in, NAS PMID:30280653
- SLC1A1 (solute carrier family 1 member 1): acts upstream of or within, ISS (part of cellular response to oxidative stress)
- JAM2 (junctional adhesion molecule 2): involved in, NAS PMID:30280653
- ITGB1 (integrin subunit beta 1): involved in, NAS PMID:30280653
- CLDN1 (claudin 1): involved in, NAS PMID:30280653
- CLDN5 (claudin 5): involved in, IMP (occurs in brain microvascular endothelial cell) PMID:28961379; NAS PMID:30280653
- CDH5 (cadherin 5): involved in, NAS PMID:30280653
- TJP2 (tight junction protein 2): involved in, NAS PMID:30280653
- TJP1 (tight junction protein 1): involved in, NAS PMID:30280653
- PECAM1 (platelet and endothelial cell adhesion molecule 1): involved in, NAS PMID:30280653
- MFSD2A (MFSD2 lysolipid transporter A, lysophospholipid): acts upstream of or within, ISS (causally upstream of brain development; happens during neonate stage; causally upstream of regulation of dendrite development; happens during neonate stage; causally upstream of regulation of neuron projection arborization) | involved in, ISS PMID:26005868
- F11R (F11 receptor): involved in, NAS PMID:30280653
- OCLN (occludin): involved in, NAS PMID:30280653
- IL6 (interleukin 6): acts upstream of or within, TAS PMID:29702085
- LAMA2 (laminin subunit alpha 2): acts upstream of or within, NAS PMID:30280653
- TJP3 (tight junction protein 3): involved in, NAS PMID:30280653
- WNK3 (WNK lysine deficient protein kinase 3): acts upstream of or within, ISS PMID:27782176
- DMD (dystrophin): involved in, NAS PMID:30280653

Further genes annotated to more specific terms (4):
ABCC8, ANGPT1, SH3GL2, VEGFA
